Organism: Mus musculus (genes given as human orthologs)
Source: ChEA3, literature ChIP-seq library
Content: genes bound by the factor in one published ChIP-seq study

Putative targets (969):
AARS2 ABCB1 ABCF1 ABL1 ACO1 ADAM22 ADAP1 ADGRG6 AFDN AGFG2 AGGF1 AGPAT1 AGR3 AGTPBP1 AIFM1 AIG1 AIMP2 AK3 AKAP17A AKAP7 AKAP9 AKIRIN2 ALDH1A1 ALDH5A1 ALG2
AMOT ANKIB1 ANKMY2 ANKRA2 ANKS6 ANLN ANP32B ANXA2P2 AP3B1 APOO APTX AQP3 ARAF ARF5 ARFGEF1 ARHGEF10 ARID1B ARMC10 ARMCX3 ARMCX6 ARPC5L ARRDC3 ARSB ARSL ASAH1
ASAP1 ASB6 ASB9 ASCC3 ASF1A ASH2L ASPH ASS1 ATG4A ATG5 ATP11C ATP6AP1 ATP6AP2 ATP6V0E2 ATP6V1B2 ATP6V1C1 ATP6V1G1 ATP6V1H ATRX ATXN1 AUTS2 AVL9 AZIN1 B4GALT1 BAG2
BAG4 BAK1 BAZ1B BCAP31 BCL7B BCLAF1 BCOR BCORL1 BDP1 BEX3 BLTP3A BPGM BPHL BRAF BRCC3 BRD10 BRD2 BRD3 BRD9 BRPF3 BTN2A1 BUD31 BZW2 CA13 CA2
CAMSAP1 CAP2 CAPZA2 CASK CASP2 CAV2 CBLL1 CCAR2 CCDC126 CCDC25 CCHCR1 CCNC CCND3 CCT6A3P CCZ1 CD164 CD2AP CD99 CD99L2 CD99P1 CDC14B CDC37L1 CDCA2 CDK13 CDK16
CDK19 CDK5 CDK5RAP2 CDK6 CDK7 CDKL5 CENPH CENPK CENPQ CEP43 CEP57L1 CFTR CHCHD2 CHD7 CHM CHRAC1 CILK1 CITED2 CIZ1 CKMT2 CKS2 CLCN5 CLDN15 CLDN23 CLIC1
CLIP2 CLTA CLTRN CNKSR3 CNOT4 CNOT7 COBL COL12A1 COPS5 COPS6 CPA2 CPNE3 CPQ CPVL CRAT CREB3 CREB3L2 CRPPA CSNK2B CTPS2 CTSB CTSL CUL1 CUL4B CUL7
CUTA CUX1 CYB5R4 CYC1 CYP2W1 CYP51A1 CYRIB DAPK1 DAXX DBF4 DBNL DCAF12 DCDC2 DCTN3 DDAH2 DDC DDHD2 DDR1 DDX3X DDX56 DEK DENND1A DGAT1 DHFR DHRSX
DHX16 DLG3 DMD DMTF1 DMTN DNAAF5 DNAJA1 DNAJB9 DOLK DOLPP1 DPP7 DPY19L4 DSCC1 DSP DTNBP1 DUSP9 E2F3 E2F5 EBP ECI2 EDN1 EEIG1 EFR3A EGFL7 EGFR
EHMT1 EHMT2 EIF2AK1 EIF3B EIF4H ELF4 ELK1 ELL2 ELOC ELP1 ELP3 ENC1 ENDOG ENTPD4 ENTR1 ENY2 EPDR1 EPHB4 ERAP1 ERBIN ERI1 ERLIN2 ESCO2 ESRP1 EXOC4
EXTL3 EZH2 EZR F2RL1 FAM120A FAM131B FAM199X FAM3A FAM3C FAM50A FAM8A1 FAM91A1 FASTK FASTKD3 FASTKD4 FBXW2 FDFT1 FGD3 FHIP2B FKBP14 FLNA FLNC FLOT1 FMR1 FNBP1
FNTA FOCAD FOXO3 FOXP4 FOXQ1 FUBP3 FUCA2 FUNDC2 GALNT11 GALT GAPVD1 GARS1 GATA4 GCC1 GCLC GCNT2 GDI1 GET4 GFM2 GGCT GGH GJB1 GK GLDC GLO1
GLUD2 GMNN GNA12 GNB2 GNL3L GOLGA1 GOLGA2 GOLGA7 GPC3 GPR107 GPRASP3 GPSM1 GRHL2 GRHPR GRINA GRIPAP1 GSN GSTA1 GSTA2 GTF2I GTF2IRD1 GTF3C4 GTPBP2 GUSB GUSBP3
GYG2 H2BC17 H3C7 H4C5 HBP1 HBS1L HCCS HCFC1 HCG18 HDAC6 HDAC8 HDDC2 HEPACAM2 HEPH HFE HIBADH HINT2 HINT3 HIPK2 HMGB3 HMGN3 HOMER1 HOOK3 HOXA1 HOXA2
HOXA3 HSD17B8 HSPA5 HTATSF1 HUWE1 HYCC1 IARS1 IBTK IFRD1 IGBP1 IGF1 IGF2BP3 IGKV1-9 IKBKG IMPA1 ING3 INTS10 INTS8 INTS9 INVS IQGAP2 IRAK1 ISCA1 ITPR3 JADE3
JRK KANK1 KAT6A KBTBD2 KCNK5 KCTD20 KCTD7 KCTD9 KDM4C KDM5C KIAA1549 KIAA1586 KIF12 KIF4A KLC4 KLHDC10 KLHL13 KLHL15 KLHL7 KLHL9 KMT2C KMT2E KMT2E-AS1 KRIT1 LACTB2
LANCL2 LAS1L LATS1 LCA5 LEMD2 LEPROTL1 LGSN LHFPL2 LMBRD1 LMTK2 LNPEP LONRF1 LRP11 LSM1 LTB LUC7L2 LYPLA1 LYRM4 MAD1L1 MAD2L1BP MAF1 MAGED1 MAGED2 MAGIX MAGT1
MAL2 MAP3K7 MAP7 MAP7D2 MAPK13 MAPK14 MAPKAP1 MARCKS MARVELD2 MAST4 MBNL3 MCCC2 MCM7 MCPH1 MDC1 MECP2 MED14 MED20 MED22 MED30 MELK MEPCE MEST MET MFHAS1
MID1IP1 MIOS MIR30B MIR3610 MIR4469 MIR4639 MIR4647 MIR4667 MIR4767 MKRN1 MLLT3 MLN MMS22L MMUT MOCS1 MOGAT3 MORC4 MOSPD1 MOSPD2 MOSPD3 MPC1 MRM2 MRPL13 MRPL15 MRPL32
MRPL41 MRPS10 MRS2 MSL3 MTCH1 MTRF1L MTUS1 MVB12B MYORG NAMPT NAT1 NBN NCOA2 NCOA7 NDUFB11 NDUFB6 NDUFB9 NELFB NEU1 NFIL3 NIPSNAP2 NIPSNAP3A NOL6 NONO NOTCH1
NOX1 NPR2 NR2F1 NRARP NSD3 NSMAF NSMCE2 NSMF NSUN2 NT5C3A NUP153 NUP205 NUP214 NUS1 NXT2 OCLN ODF2 OFD1 OGDH OGFRL1 OGT ORC3 ORC5 ORM1 OSGIN2
OSTM1 OXR1 PABIR2 PAK1IP1 PARP12 PAXIP1 PBK PBX3 PCM1 PCMT1 PCMTD1 PDCD2 PDE7A PDGFA PDIA4 PDP1 PDZD11 PEG10 PEX1 PGK2 PGM3 PGRMC1 PHACTR2 PHF1 PHF14
PHF19 PHF2 PHF6 PHF8 PHKA2 PHTF2 PIGA PIGO PIM1 PIP5K1B PIWIL2 PLEC PLS3 PMPCA PMS2 PMS2CL PMS2P1 PNPLA4 PNPLA8 POC5 PODXL POLA1 POLB POLD2 POLR2J2
POLR2K POM121 POMT1 POMZP3 PON2 PON3 POR POT1 PPIL1 PPP1R10 PPP1R11 PPP1R14C PPP1R16A PPP1R18 PPP1R9A PPP2CB PPP2R2A PPP2R5D PPP6C PPWD1 PRDX4 PRKAG2 PRKAR1B PRKDC PRP4K
PRR3 PRRC2B PRRG1 PRSS35 PSD3 PSMC2 PSMD10 PSMD5 PSPH PTDSS1 PTGR1 PTK2 PTK7 PTP4A1 PTPA PTPN12 PTPRK PUDP PUF60 QKI QSOX2 R3HCC1 RAB23 RAB41 RAB9A
RABGAP1 RABGEF1 RAC1 RAD17 RAD23B RALGPS1 RANBP9 RAP2C RAPGEF1 RARS2 RASA1 RBBP7 RBM10 RBM18 RBM3 RBM33 RC3H2 RCC1L RECQL4 REPIN1 REPS1 REV3L REXO4 RFC2 RGN
RGS3 RHBDD2 RHEB RHOBTB2 RHOBTB3 RIC1 RIDA RINT1 RIOK2 RIPK1 RIPK2 RLIM RMDN1 RMND1 RNF128 RNF139 RNF146 RNF19A RNF20 RNF216 RNF216P1 RNF38 RNGTT RPS6KA3 RPS6KA6
RRAGA RRAGB RREB1 RRM2B RS1 RTL8A RWDD1 RWDD2A RXRA RXRB SAMD5 SARAF SBDS SBDSP1 SCAF8 SCML1 SCML2 SCML4 SCRN1 SDC2 SDHAF3 SEC16A SEC61B SECISBP2 SEMA3C
SENP6 SERPINB1 SERPINB6 SESN1 SET SETX SGCE SGK1 SH3BGRL SH3BGRL2 SH3GLB2 SHPRH SHROOM2 SIGMAR1 SIRT5 SKAP2 SKIC2 SKIC3 SLC12A9 SLC1A1 SLC25A13 SLC25A32 SLC25A43 SLC25A5 SLC25A51
SLC29A4 SLC2A8 SLC30A5 SLC33A2 SLC35A2 SLC35B3 SLC35D2 SLC39A14 SLC39A7 SLC44A1 SLC4A2 SLC52A2 SLC9A6 SMAP1 SMC2 SMIM10L2A SMN2 SMO SMS SMURF1 SNORA9 SNTB1 SNX10 SNX14 SNX16
SNX3 SNX30 SORBS3 SP8 SPIN1 SPTAN1 SQLE SREK1IP1 SRPK1 SRPK2 SRRT SRSF3 SSBP1 SSNA1 SSR4 ST7 STAG2 STAG3L1 STAG3L2 STAG3L4 STARD3NL STAU2 STK17A STK26 STK31
STK38 STOML2 STXBP5 STYXL1 SUMF2 SUN1 SYBU SYNCRIP TAB2 TAB3 TACC1 TAF11 TAF2 TAF9 TAFAZZIN TAPBP TAX1BP1 TBC1D13 TBC1D22B TBC1D31 TBC1D7 TBCA TBL1X TBP TBPL1
TCEA1 TCEAL1 TCEAL4 TCEAL9 TCF19 TCP1 TEAD3 TECPR1 TENT2 TENT4A TENT5A TERF1 TES TEX10 TFE3 TFEC TGFBR1 THAP1 THAP5 THOC2 TJP2 TLN1 TM2D2 TMEM106B TMEM139
TMEM14A TMEM14B TMEM14C TMEM164 TMEM170B TMEM185A TMEM200A TMEM38B TMEM64 TMEM68 TMLHE TMOD1 TNFAIP3 TNFRSF10B TNS3 TOPORS TOR1A TOR1B TP53INP1 TPD52L1 TPK1 TPMT TPRN TPST1 TRA2A
TRAF2 TRAM1 TRAM2 TRIM14 TRIM23 TRIM24 TRIM26 TRIM32 TRIM38 TRIM56 TRMT10B TSC1 TSC22D4 TSPAN13 TSPAN6 TSPYL1 TSPYL2 TSPYL4 TSR2 TTK TTYH3 TUBB TULP4 TXLNG TXN
TYW1 UAP1L1 UBA1 UBAC1 UBAP1 UBAP2 UBE2A UBE2H UBE3C UBL4A UBQLN1 UBR2 UBR5 UGCG UHRF2 UNC13B UPRT URM1 USP42 USP9X UTP14A UTRN VARS1 VARS2 VAV2
VCP VDAC3 VEGFA VIRMA VKORC1L1 VOPP1 VPS41 VPS52 VTA1 WASL WIPI2 WNK2 WRNIP1 WTAP WWC3 XIAP XPA XPO7 XRCC4 YIPF3 YKT6 YTHDF3 YWHAG ZBTB33 ZBTB34
ZC3H3 ZC3HAV1 ZC3HAV1L ZCCHC9 ZDHHC4 ZFAND1 ZFAND3 ZFAND5 ZFP41 ZFX ZFYVE16 ZKSCAN1 ZKSCAN5 ZMYM3 ZNF107 ZNF12 ZNF138 ZNF165 ZNF169 ZNF189 ZNF251 ZNF318 ZNF322 ZNF395 ZNF449
ZNF451 ZNF510 ZNF655 ZNF7 ZNF711 ZNF75D ZNF76 ZNF777 ZNF800 ZNF92 ZNG1C ZNHIT1 ZP3 ZSCAN12P1 ZSCAN25 ZSCAN26 ZSCAN31 ZSCAN9 ZYX

Experiment (factor, PMID, method, cell type, species): PRDM5 23873026 CHIPSEQ MEF MOUSE
